# nephrocyte

Organism: Drosophila melanogaster
Source: Alliance of Genome Resources curated wild-type expression
Further genes annotated only to more specific terms: 306

Cell that regulates hemolymph composition by filtration and filtrate endocytosis. Extensive infoldings of the plasma membrane generate a network of labyrinthine channels, known as lacunae, flanked by nephrocyte foot processes. The entrances to these channels take the form of narrow slits approximately 30 nm in width, spanned by single or double filaments that form a specialized filter known as the nephrocyte diaphragm. Each nephrocyte is enveloped in a negatively charged basement membrane so that hemolymph is filtered across basement membrane and the nephrocyte diaphragm and is endocytosed from the lacunae. Nephrocytes are derived from the embryonic mesoderm and many persist through metamorphosis into adult life.

Genes expressed here (2):
- kirre (kin of irre): (embryonic stage 15, immunohistochemistry) PMID:31171632; (embryonic stage 14, immunohistochemistry) PMID:31171632; 6 more
- pyd (polychaetoid): (embryonic stage 15, immunohistochemistry) PMID:31171632; (dorsal closure stage, immunohistochemistry) PMID:31171632; 6 more

Identifier: FBbt:00047125
Parent terms: is a somatic cell; part of excretory system
Child terms with annotated genes: pericardial cell (116); garland cell (244)
